Organism: Caenorhabditis elegans
Source: WormEnrichr library Coexpression Predicted GO Biological Process 2018
Set type: genes predicted for the term from their co-expression with genes already linked to it

Genes (200):
abch-1, acr-12, acr-14, acy-1, aexr-2, aptf-1, arl-3, ast-1, atgp-1, B0198.3, B0205.4, bbs-1, bbs-2, bbs-8, bro-1, bug-1, bus-17, bus-18, C56G2.4, calf-1, cav-2, ccep-290, cdkl-1, ceh-22, ceh-28,
ceh-31, ceh-34, ceh-48, ceh-6, ces-1, che-11, che-12, che-13, che-2, che-3, cka-2, clhm-1, cmk-1, col-105, cpna-5, cup-4, dac-1, daf-10, daf-19, dhhc-11, dma-1, dyf-1, dyf-18, dyf-2, dyf-6,
eat-16, egl-30, egl-38, ehn-3, ets-5, exc-5, exc-7, F09G8.5, F10E7.9, F14B4.1, F26E4.3, F47G4.4, F48F7.3, fax-1, fmi-1, galt-1, gcy-32, gcy-33, gcy-36, gcy-8, glr-1, glr-5, glr-8, gsa-1, his-41,
hlh-13, hlh-15, hlh-6, ift-139, ift-20, ift-74, ift-81, ifta-2, ikb-1, inpp-1, ins-6, jbts-14, jkk-1, jnk-1, K07C11.10, kap-1, kin-29, lad-2, ldb-1, lgc-20, lgc-23, lgc-25, lgc-26, lgc-27, lgc-28,
lgc-38, lgc-39, lgc-4, lim-4, lim-7, lin-11, lin-31, lin-44, lpr-1, lpr-4, lpr-6, mab-9, madd-4, mapk-15, marc-4, mcp-1, mdl-1, mec-2, mec-3, mec-7, mig-17, mks-1, mks-2, mks-3, mks-5,
mks-6, mksr-1, mksr-2, mls-1, mps-2, nab-1, nhx-5, nmgp-1, nphp-1, nphp-4, osm-1, osm-12, osm-5, osm-6, pag-3, pde-5, pha-2, phy-4, plx-2, ptb-1, ptp-3, R07B7.9, rbf-1, rgs-1, rgs-3,
rhgf-2, ric-19, ric-3, rrc-1, sad-1, ser-2, sfrp-1, sgn-1, sol-1, srh-127, stn-1, strm-1, sup-9, syd-1, syg-1, sym-2, T09F5.1, T22F3.12, tag-180, tba-6, tbc-18, tbx-2, tmem-218, tmem-231, tnt-3,
ttx-1, twf-2, twk-11, twk-31, twk-35, twk-43, unc-115, unc-14, unc-3, unc-30, unc-36, unc-38, unc-41, unc-42, unc-43, unc-6, unc-86, vab-3, vps-25, W09D10.5, xbx-1, Y57G11C.22, Y67D8C.9, Y71F9AR.2, ZK792.7

Gene set: protein transport along microtubule (GO:0098840)
